# glutathione gamma-glutamate hydrolase

Organism: Rattus norvegicus
Source: Gene Ontology annotations
Aspect: molecular function
Evidence codes: IBA biological aspect of ancestor; IEA electronic annotation; ISO sequence orthology; ISS sequence or structural similarity

Catalysis of the reaction: glutathione + H2O = L-cysteinylglycine + L-glutamate.

Genes annotated directly (4):
- Ggt1 (gamma-glutamyltransferase 1): enables, IEA; ISS; IBA; ISO
- Ggt5 (gamma-glutamyltransferase 5): enables, IEA; ISS; IBA; ISO
- Ggt6 (gamma-glutamyl transferase 6): enables, IEA; ISS
- Ggt7 (gamma-glutamyltransferase 7): enables, IEA; ISS; IBA

Identifier: GO:0036374
Synonyms: glutathione hydrolase activity
Parent terms: is a omega peptidase activity; is a threonine-type peptidase activity
